Organism: Homo sapiens
Source: TransmiR v3, literature

Activated microRNAs (1):
- hsa-mir-138-1: PC9, Luciferase reporter assay; PMID 30196354

Transcription factor: HOXA4 (homeobox A4)
